Organism: Rattus norvegicus
Source: Gene Ontology annotations
Aspect: cellular component
Evidence codes: IDA direct assay; IEP expression pattern; ISO sequence orthology

Genes annotated directly (3):
- Iqsec3 (IQ motif and Sec7 domain ArfGEF 3): is active in, ISO
- Septin11 (septin 11): is active in, IDA (part of GABA-ergic synapse; part of cerebellum) PMID:19380581
- Igsf9b (immunoglobulin superfamily, member 9B): is active in, IDA (part of GABA-ergic synapse; part of cerebral cortex) PMID:23751499; IDA (part of GABA-ergic synapse; part of hippocampal formation) PMID:23751499; IEP (part of GABA-ergic synapse; part of cerebral cortex) PMID:23751499; IEP (part of GABA-ergic synapse; part of hippocampal formation) PMID:23751499

Further genes annotated to more specific terms (1):
- Mkln1 (muskelin 1)

GO term: postsynaptic specialization of symmetric synapse
A network of proteins within and adjacent to the postsynaptic membrane of a symmetric synapse, consisting of anchoring and scaffolding molecules, signaling enzymes and cytoskeletal components that spatially and functionally organize the neurotransmitter receptors at the synapse. This structure is not as thick or electron dense as the postsynaptic densities found in asymmetric synapses.
Identifier: GO:0099629
Synonyms: postsynaptic density of inhibitory synapse
Parent terms: is a postsynaptic specialization; part of symmetric synapse
Child terms with annotated genes: postsynaptic specialization membrane of symmetric synapse (1)
